# lobula plate tangential neuron

Organism: Drosophila melanogaster
Source: Alliance of Genome Resources curated wild-type expression

Tangential neuron of the optic lobe that projects and arborizes along the plane of one or more layers of the lobula plate.

Genes expressed here (1):
- DIP-gamma (Dpr-interacting protein gamma): (adult stage, in situ reporter) PMID:26687361

Further genes annotated to more specific terms (3):
nAChRalpha7, odd, VGlut

Identifier: FBbt:00003907
Synonyms: lobula plate tangential cell; lobular plate tangential neuron; LPT; LPTC
Parent terms: is a optic lobe tangential neuron; part of adult brain
Child terms with annotated genes: lobula plate giant neuron (3); lobula plate tangential neuron Hx (1)
